NKRF (NFKB repressing factor)
Homo sapiens, ChEA3 tissue library, upper GI

Content: genes co-expressed with the factor in samples of this tissue

Co-expressed genes (300):
CTD-2396E7.7, TCP1P1, MS4A6E, RP3-341D10.1, KCNK13, CTB-60B18.23, EBI3, RPL12P31, RP11-680H20.1, RPL30P7, DCANP1, RP11-147K6.1, AF228730.13, MTCO1P28, TPT1P10, SRMS, PKD1L2, TRPC5, GPBAR1, RP11-24H1.1, RPS7P12, AC098614.1, GPR88, SOX5P1, AC009091.1,
LAGE3P1, RP11-123M21.2, GRM1, TIPE2, NUTM1, RPL21P67, RUBCNL, HSPA1A, RPS12P23, CDC20P1, TTLL13, RP11-501M7.1, AOAH, RPL12P41, MNDA, LILRB5, AC068657.2, RTBDN, ZNF534, SAMSN1, FTLP2, CTB-47B8.5, RGS2, MRPS30, CD74,
WNT9B, GCC1, GSTA9P, C3AR1, RPL37P2, CD300A, RP11-529K1.3, RBBP6, GDPD1, HLA-DRB4, TAGAP, MEP1B, RP11-9D8.1, AC245100.1, LGMN, HLA-DRA, C8orf58, AC005251.3, RP11-43D4.2, NAIP, HLA-DPA1, PFKFB3, LCP2, RP3-423B22.5, LRRC25,
HSPA1B, KIF3C, RPL7AP71, IER5, CEBPA, DNAJA4, RGS1, RPS7P4, C19orf84, XXBAC-B476C20.10, MAP3K8, SNRPCP9, RPL22P11, LACC1, CEBPB, EFNB3, RP4-641G12.3, RADIL, NR1H3, CA5BP1, TLR4, BMS1P15, NXT2, TMCO6, MS4A7,
C1QA, RP11-15J10.1, NSMAF, CD33, CD200R1, NPL, MERTK, RP11-163G10.2, BRINP1, ZNF485, GLDN, CHRD, RPL23AP43, RPL23P10, XAGE5, ISG20L2, NAGA, TLR6, ACER1, RP11-544A12.5, CASQ1, MOGAT1, CCR2, C1QC, RPL10AP2,
RPL21P107, FTH1P3, CCNJ, TNFRSF4, HLA-DRB3, IL3RA, NFKB1, ENOPH1, FAM174A, AC091492.2, PRX, KLF11, MB21D2, TREX2, MAU2, C1QB, RPL7AP30, DNTTIP1, CNGA3, LMF1, PTPRC, HSP90AA1, PPP1CC, ETV6, PHF21A,
TBX18, CLEC4A, RP11-252I14.1, CERK, NSD2, SNAI1, ADAP2, CSF2RA, PLEKHG7, PGRMC2, EMILIN2, SLC33A2, ZCCHC9, SLC45A1, AMPD2, ZNF772, TBX6, NPTXR, CMB9-22P13.1, MAFB, AANAT, NRIP3, SEC61A2, ZNF135, RPS18P6,
RNASE10, CHI3L2, HSPB1, RP11-365F18.3, AC009961.2, HSPA6, ATP2C1, GIMAP5, GDF6, AC092570.3, TRIM65, C4orf46, ZEB2P1, RP11-428P16.3, CARD16, SNX7, NINJ2, ABCB8, AC105402.3, MSX2, POLR3C, AIF1, ABHD8, BMS1P16, GADD45A,
KHDRBS3, SIGLEC7, RP11-685B14.1, U47924.6, CYBB, TCEA1P4, NAALADL1, LST1, ZNF603P, CXCR5, NFU1, POLR3E, ZBTB43, TTYH2, IDH3G, SLC30A3, FOXN2, TAF4, DPEP2, SLC40A1, SPNS3, DOK2, GPR108, TRIM34, PGAM1P5,
CD163L1, SPG21, MPEG1, SAT1, RP11-757C15.4, PPP1R8, ADAM1B, LINGO3, ZHX1-C8orf76, LAIR1, MVB12A, TMSB4XP2, GALT, AADAT, PDE1B, GNG7, INPP5E, SH3KBP1, CFAP20, ACSM2B, CTD-2369P2.12, CTDP1, PIGZ, SEZ6L, SMAP2,
ARL6, HRH2, MEF2A, SRGAP2D, GBX2, CXCL10, PCDHB2, ERCC6L, WBP1L, RABEPK, RTP1, ABCG5, GEMIN2, WDR83, CCR1, CDKN2C, SHE, ACCS, GAS1, PEX11A, STRN4, PTMAP8, MSI1, GRAPL, CASP14,
ZNF99, RIPPLY3, AHRR, CYP27C1, RPL37P23, DCAF17, KRT8P51, PLD4, PHKB, PNOC, GATAD2B, KCTD17, TMEM234, ZSWIM4, CCDC28A-AS1, PDE4A, RPUSD2, BAG5, FAN1, CLEC4M, RPS27AP2, IL17B, CHRNG, DAZAP2, RP11-159H22.1
